L4
Caenorhabditis elegans, WormBase development annotations

The fourth stage larva of nematodes.

Identifier: WBls:0000109
Synonyms: L4 larva nematode
Parent terms: is a occurrent; is a nematode larval stage
Child terms with annotated genes: L4 larva Ce (1820)
Further genes annotated only to more specific terms: 1819

Genes expressed at this stage (1):
- apl-1 (Amyloid-beta-like protein): WBPaper00037897
